negative regulation of mitochondrial fusion
Homo sapiens, Harmonizome dataset GO Biological Process Annotations 2025

Any process that decreases the frequency, rate or extent of merging of two or more mitochondria within a cell to form a single compartment. (Gene Ontology, GO_0010637)

Link: http://amigo.geneontology.org/amigo/term/GO:0010637
Set type: biological process
Association: gene-biological process associations from curated gene annotations
Measurement: association by literature curation

Genes (8):
- ADCK1 (aarF domain containing kinase 1)
- BNIP3 (BCL2 interacting protein 3)
- HUWE1 (HECT, UBA and WWE domain containing E3 ubiquitin protein ligase 1)
- MUL1 (mitochondrial E3 ubiquitin protein ligase 1)
- OMA1 (OMA1 zinc metallopeptidase)
- PRKN (parkin RBR E3 ubiquitin protein ligase)
- TFRC (transferrin receptor)
- VAT1 (vesicle amine transport 1)
